Organism: Homo sapiens
Source: Enrichr library DisGeNET
Set type: genes associated with a disease
Resource: https://www.disgenet.org

Genes (20):
- BAZ1B (bromodomain adjacent to zinc finger domain 1B)
- CHRNG (cholinergic receptor nicotinic gamma subunit)
- CLIP2 (CAP-Gly domain containing linker protein 2)
- DDR2 (discoidin domain receptor tyrosine kinase 2)
- ELN (elastin)
- EMD (emerin)
- FIG4 (FIG4 phosphoinositide 5-phosphatase)
- GTF2I (general transcription factor IIi)
- GTF2IRD1 (GTF2I repeat domain containing 1)
- LIMK1 (LIM domain kinase 1)
- PPARG (peroxisome proliferator activated receptor gamma)
- PPP1R3A (protein phosphatase 1 regulatory subunit 3A)
- PTCH1 (patched 1)
- PTCH2 (patched 2)
- RFC2 (replication factor C subunit 2)
- SLC16A2 (solute carrier family 16 member 2)
- SUFU (SUFU negative regulator of hedgehog signaling)
- TBL2 (transducin beta like 2)
- WDR81 (WD repeat domain 81)
- ZMPSTE24 (zinc metallopeptidase STE24)

Gene list: Congenital anomaly of neck
